Organism: Mus musculus
Source: miEAA, GO Annotations indirect mature

microRNAs (11):
mmu-miR-544-3p, mmu-miR-466b-5p, mmu-miR-122-5p, mmu-miR-876-5p, mmu-miR-466c-5p, mmu-miR-30e-5p, mmu-miR-568, mmu-miR-335-3p, mmu-miR-1904, mmu-miR-511-3p, mmu-miR-466o-5p

microRNA set: antigen processing and presentation of endogenous peptide antigen via MHC class I (GO:0019885)
